Disease: Laryngeal squamous cell carcinoma recurrent
Species: Homo sapiens
Database: DisGeNET, all sources
UMLS: C0280401
Class: Neoplastic Process

Score below 0.1, mostly text-mined (6):
CCND1, CDKN2A, ERBB2, ITGAE, NOTCH1, SMUG1
